GO Biological Process Annotations 2015
Organism: Homo sapiens
Source: Harmonizome

SLC35A2, SLC35B1 (udp-galactose transport; The directed movement of UDP-galactose into, out of or within a cell, or between cells, by means of some agent such as a transporter or pore. UDP-galactose is a substance composed of galactose in glycosidic linkage with uridine diphosphate. (Gene Ontology, GO_0015785))
BLOC1S3, BLOC1S6, HPS1, LYST (secretion of lysosomal enzymes; The controlled release of lysosomal enzymes by a cell. (Gene Ontology, GO_0033299))
TRIB2 (negative regulation of interleukin-10 biosynthetic process; Any process that stops, prevents, or reduces the frequency, rate or extent of the chemical reactions and pathways resulting in the formation of interleukin-10. (Gene Ontology, GO_0045081))
ATP6AP1, GPR68, TNFSF11 (positive regulation of osteoclast development; Any process that activates or increases the frequency, rate or extent of osteoclast development. (Gene Ontology, GO_2001206))
JAG1, NOTCH2, TSKU (ciliary body morphogenesis; The process in which the ciliary body generated and organized. The ciliary body is the circumferential tissue inside the eye composed of the ciliary muscle and ciliary processes. (Gene Ontology, GO_0061073))
ARID5B, ARRDC3, DGAT2 (fat pad development; The progression of a fat pad from its initial formation to its mature structure. A fat pad is an accumulation of adipose tissue. (Gene Ontology, GO_0060613))
ANGPT1, ANGPT2, AQP1, HES1, OSR1 (kidney vasculature development; The process whose specific outcome is the progression of the vasculature of the kidney over time, from its formation to the mature structure. (Gene Ontology, GO_0061440))
ATG5, NOX3 (otolith development; The process whose specific outcome is the progression of the otolith over time, from its formation to the mature structure. (Gene Ontology, GO_0048840))
ASCL1, CACNA1A (vestibular nucleus development; The process whose specific outcome is the progression of the vestibular nucleus over time, from its formation to the mature structure. (Gene Ontology, GO_0021750))
HTRA2 (triterpenoid metabolic process; The chemical reactions and pathways involving triterpenoid compounds, terpenoids with six isoprene units. (Gene Ontology, GO_0006722))
ELAC2 (mitochondrial trna 3'-end processing; The process in which the 3' end of a pre-tRNA molecule is converted to that of a mature tRNA in the mitochondrion. (Gene Ontology, GO_1990180))
GHR, JAK2, PRLR (activation of jak2 kinase activity; The process of introducing a phosphate group to a tyrosine residue of a JAK2 (Janus Activated Kinase 2) protein, thereby activating it. (Gene Ontology, GO_0042977))
GAL (regulation of root development; Any process that modulates the frequency, rate or extent of root development. (Gene Ontology, GO_2000280))
BAG1, DNAJB1, DNAJC7, PTGES3, ST13 (chaperone cofactor-dependent protein refolding; The process of assisting in the restoration of the biological activity of an unfolded or misfolded protein, which is dependent on additional protein cofactors. This process occurs over one or several cycles of nucleotide hydrolysis-dependent binding and release. (Gene Ontology, GO_0070389))
NCKAP1, SMAD2, SMAD3 (paraxial mesoderm morphogenesis; The process in which the anatomical structures of the paraxial mesoderm are generated and organized. (Gene Ontology, GO_0048340))
BCO2, TH (terpene metabolic process; The chemical reactions and pathways involving terpenes, any of a large group of hydrocarbons that are made up of isoprene (C5H8) units which may be cyclic, acyclic or multicyclic, saturated or unsaturated, and may contain various functional groups. (Gene Ontology, GO_0042214))
BMP4, FOXF1, HYDIN (trachea development; The process whose specific outcome is the progression of a trachea over time, from its formation to the mature structure. The trachea is the portion of the airway that attaches to the bronchi as it branches. (Gene Ontology, GO_0060438))
ACADL (carnitine catabolic process; The chemical reactions and pathways resulting in the breakdown of carnitine (hydroxy-trimethyl aminobutyric acid), a compound that participates in the transfer of acyl groups across the inner mitochondrial membrane. (Gene Ontology, GO_0042413))
DHDDS, DOLK, DOLPP1, MVD, SRD5A3 (dolichyl diphosphate metabolic process; The chemical reactions and pathways involving dolichyl diphosphate, a diphosphorylated dolichol derivative. In eukaryotes, these function as carriers of mono- and oligosaccharide residues in the glycosylation of lipids and proteins within intracellular membranes. (Gene Ontology, GO_0046465))
IGF1, NPPC, NPR2, WEE2 (negative regulation of oocyte development; Any process that decreases the rate or extent of the process whose specific outcome is the progression of an oocyte over time, from initial commitment of the cell to its specific fate, to the fully functional differentiated cell. (Gene Ontology, GO_0060283))
NBEAL2, VPS33B, ZNF385A (platelet alpha granule organization; A process that is carried out at the cellular level which results in the assembly, arrangement of constituent parts, or disassembly of a platelet alpha granule. A platelet alpha granule is a secretory organelle found in blood platelets. (Gene Ontology, GO_0070889))
HES1, TACSTD2, WNT11 (ureteric bud morphogenesis; The process in which the ureteric bud is generated and organized. (Gene Ontology, GO_0060675))
GAK, HES1, HHEX, SOX17, SOX9 (common bile duct development; The progression of the common bile duct over time, from its formation to the mature structure. The common bile duct is formed from the joining of the common hepatic duct running from the liver, and the cystic duct running from the gall bladder. The common bile duct transports bile from the liver and gall bladder to the intestine. (Gene Ontology, GO_0061009))
PAX2, PAX8 (pattern specification involved in pronephros development; Any developmental process that results in the creation of defined areas or spaces within the pronephros to which cells respond and eventually are instructed to differentiate. (Gene Ontology, GO_0039017))
GRXCR1 (vestibular receptor cell development; The process whose specific outcome is the progression of a vestibular receptor cell over time, from its formation to the mature structure. Cell development does not include the steps involved in committing a cell to a specific fate. (Gene Ontology, GO_0060118))
FDFT1, FDPS, GGPS1 (farnesyl diphosphate metabolic process; The chemical reactions and pathways involving farnesyl diphosphate, an intermediate in carotenoid, sesquiterpene, squalene and sterol biosynthesis, as well as a substrate in protein farnesylation. (Gene Ontology, GO_0045338))
LHX1 (oviduct epithelium development; The progression of the oviduct epithelium over time from its initial formation to the mature structure. An oviduct is a tube through which an ova passes from the ovary to the uterus, or from the ovary to the outside of the organism. The oviduct epithelium is the specialized epithelium that lines the oviduct. (Gene Ontology, GO_0035846))
EPHX2, GRIN1 (olefin metabolic process; The chemical reactions and pathways involving olefin. (Gene Ontology, GO_1900673))
B4GALT1, LALBA (lactose metabolic process; The chemical reactions and pathways involving lactose, the disaccharide galactopyranosyl-glucose. (Gene Ontology, GO_0005988))
UCK2 (cmp metabolic process; The chemical reactions and pathways involving CMP, cytidine monophosphate. (Gene Ontology, GO_0046035))
